Organism: Homo sapiens
Source: MSigDB 2026.2.Hs, GO cellular component

Members (5):
SRSF2 SMC5 TARDBP CPSF6 SMC6

Gene list: GOCC_INTERCHROMATIN_GRANULE
interchromatin granule
Exact source: GO:0035061
